Organism: Rattus norvegicus
Source: Rat Genome Database disease ontology annotations
Evidence codes: ISO sequence orthology

Genes annotated directly (3):
- Tfpi (tissue factor pathway inhibitor): ISO PMID:15467899
- F3 (coagulation factor III, tissue factor): ISO PMID:16038715
- Plat (plasminogen activator, tissue type): ISO from CTD PMID:9684808

Further genes annotated to more specific terms (174):
Abo, Ace, Ace2, Adamts13, Agt, Apoa1, Apoe, Apoh, Aqp1, Aqp4, B3gat2, Bdkrb2, Bhmt, C5ar1, Cat, Cbs, Ccl2, Ccn2, Cd2, Cd40, Cd40lg, Cd46, Cftr, Col4a1, Comt,
Cpb2, Crp, Csf2, Cx3cl1, Cx3cr1, Cxcl6, Cyp2c6, Cyp3a9, Dab2ip, Dnase1l3, Edn1, Eif2s3, Eif4g3, Epo, F10, F11, F12, F13a1, F13b, F2, F2r, F5, F7, F8, F9,
Fbn2, Fcgr2a, Fga, Fgb, Fgf2, Fgg, Flna, Flt3, Fn1, Fto, Fut4, Gas6, Gc, Gp1ba, Gp1bb, Gp6, Gpx1, Gpx3, Gsn, Gucy1a1, Habp2, Hgf, Hif1a, Hmox1, Hp,
Hrg, Htr4, Igf1r, Il10, Il17a, Il18, Il1a, Il1b, Il1rn, Il6, Itga2, Itga2b, Itgam, Itgb3, Jak2, Kat6a, Kcna1, Kcnj10, Kdr, Kif11, Kl, Klf4, Klkb1, Kng1, Kng2,
Lrp8, Ltc4s, Mas1, Mbl2, Mefv, Mertk, Mfn2, Mir223, Mme, Mmp1, Mmp14, Mmp2, Mmp3, Mmp9, mt-Co3, mt-Nd4, Mthfr, Mybpc3, Nos3, Nppb, Npr2, Nrp1, P2ry1, P2ry12, Pde3a,
Pecam1, Pf4, Pigm, Pik3ca, Pik3cb, Plau, Plg, Podxl, Pon1, Ppbp, Proc, Pros1, Proz, Ptger3, Ptgs2, RT1-CE13, RT1-Hb-ps1, Selenon, Selp, Serpina10, Serpina5, Serpinc1, Serpind1, Serpine1, Serpinf1,
Serpinf2, Sirt1, Slc38a8, Smarcal1, Spta1, Sptlc1, Stag2, Stxbp2, Tbxa2r, Tbxas1, Thbd, Tlr2, Tnf, Ttn, Tyro3, Usp7, Vcam1, Vegfa, Vegfb, Vkorc1, Vtn, Vwf, Xdh, Zfpm2

Disease: Embolism and Thrombosis
A collective term for pathological conditions which are caused by the formation of a blood clot (THROMBUS) in a blood vessel, or by blocking of a blood vessel with an EMBOLUS, undissolved materials in the blood stream.
Identifier: DOID:9001268
Parent terms: is a vascular disease
Child terms with annotated genes: thrombosis (145); Embolism (53); Thromboembolism (53)
